Organism: Canis lupus familiaris
Source: Gene Ontology annotations
Aspect: biological process
Evidence codes: IEA electronic annotation

Genes annotated directly (2):
- EPHA7 (EPH receptor A7): involved in, IEA
- WNT5A (Wnt family member 5A): involved in, IEA

Further genes annotated to more specific terms (2):
CBLN1 PTPN13

GO term: negative regulation of synapse assembly
Any process that stops, prevents, or reduces the frequency, rate or extent of synapse assembly, the aggregation, arrangement and bonding together of a set of components to form a synapse.
Identifier: GO:0051964
Synonyms: down regulation of synapse assembly; down-regulation of synapse assembly; downregulation of synapse assembly; negative regulation of synapse biogenesis; negative regulation of synaptogenesis
Parent terms: is a negative regulation of nervous system development; is a regulation of synapse assembly; is a negative regulation of cell junction assembly; is a negative regulation of synapse organization
Regulates: negatively regulates synapse assembly
Child terms with annotated genes: negative regulation of excitatory synapse assembly (1); negative regulation of inhibitory synapse assembly (1)
